Curated Gene Ontology annotations of one organism
Evidence codes: EXP inferred from experiment; IDA direct assay; IPI physical interaction; ISS sequence or structural similarity

DNA-templated viral transcription (biological process, GO:0039695)
- ORF10 (Tegument protein VP16 homolog): involved in, ISS
- ORF62 (Major viral transcription factor ICP4 homolog): involved in, ISS

symbiont-mediated suppression of host innate immune response (biological process, GO:0052170)
- ORF9 (Tegument protein VP22): involved in, IDA PMID:34015248

enzyme binding (molecular function, GO:0019899)
- gE (Envelope glycoprotein E): enables, IPI with UniProtKB:P14735 PMID:17055432

protein binding (molecular function, GO:0005515)
- gI (Envelope glycoprotein I): enables, IPI with UniProtKB:Q9J3M8 PMID:19966293; enables, IPI with UniProtKB:Q9J3M8 PMID:20205919
- ORF32 (Phosphoprotein 32): enables, IPI with UniProtKB:Q00403 PMID:40739040
- gE: enables, IPI with UniProtKB:P14735-1 PMID:19966293; enables, IPI with UniProtKB:Q77NN4 PMID:19966293; enables, IPI with UniProtKB:Q77NN4 PMID:20205919
- ORF39: enables, IPI with UniProtKB:Q4JQV1 PMID:16339411; enables, IPI with UniProtKB:Q4JQV1 PMID:20205919
- ORF23 (Small capsomere-interacting protein): enables, IPI with UniProtKB:Q4JQV7 PMID:20205919
- ORF24: enables, IPI with UniProtKB:Q4JQT6 PMID:16339411; enables, IPI with UniProtKB:Q4JQT6 PMID:20205919
- ORF26 (Packaging protein UL32): enables, IPI with UniProtKB:Q4JQV7 PMID:20205919
- RIR2 (Ribonucleoside-diphosphate reductase small subunit): enables, IPI with UniProtKB:Q4JQU9 PMID:20205919; enables, IPI with UniProtKB:Q4JQV2 PMID:20205919

host cell Golgi apparatus (cellular component, GO:0044177)
- ORF9: located in, ISS
- ORF7 (Tegument protein UL51 homolog): located in, EXP PMID:29116592

host cell Golgi membrane (cellular component, GO:0044178)
- ORF0 (Membrane protein 0): located in, EXP PMID:20844039

host cell cytoplasm (cellular component, GO:0030430)
- ORF12 (Tegument protein UL46 homolog): located in, EXP PMID:22238304
- ORF11 (Tegument protein UL47 homolog): located in, ISS
- ORF9: located in, ISS
- ORF7: located in, ISS

host cell nucleus (cellular component, GO:0042025)
- ORF11: located in, ISS
- ORF10: located in, ISS
- ORF9: located in, ISS

nuclear viral factory (cellular component, GO:0039715)
- DBP (Major DNA-binding protein): located in, IDA PMID:19193797

viral tegument (cellular component, GO:0019033)
- ORF12: located in, EXP PMID:22238304
- ORF11: located in, ISS
- ORF10: located in, ISS
- ORF9: located in, EXP PMID:18400847
- ORF7: located in, ISS

Organism: Human herpesvirus 3 strain Oka vaccine
